Organism: Sus scrofa
Source: Gene Ontology annotations
Aspect: molecular function
Evidence codes: IEA electronic annotation

Genes annotated directly (1):
- RRM1 (ribonucleotide reductase catalytic subunit M1): contributes to, IEA

GO term: ribonucleoside-diphosphate reductase activity, glutaredoxin disulfide as acceptor
Catalysis of the reaction: 2'-deoxyribonucleoside diphosphate + glutaredoxin disulfide + H2O = ribonucleoside diphosphate + glutaredoxin.
Identifier: GO:0036175
Parent terms: is a ribonucleoside-diphosphate reductase activity
